GOBP_NEGATIVE_REGULATION_OF_TRANSCRIPTION_OF_NUCLEOLAR_LARGE_RRNA_BY_RNA_POLYMERASE_I
Mus musculus, MSigDB 2026.2.Mm, GO biological process

negative regulation of transcription of nucleolar large rRNA by RNA polymerase I

Exact source: GO:1901837

Members (5):
Crebbp, Dedd, Macroh2a1, Macroh2a2, Nop53
